Abnormality of coagulation
Homo sapiens, DisGeNET, all sources

UMLS: C1846821
Class: Finding

Score 0.1 to 0.3 (59):
BRAF, LYST, ABCC2, DKC1, F8, F9, FAH, GGCX, B4GALT1, IDH1, IDH2, KRAS, NRAS, PARN, PEX1, PEX6, PEX10, PEX12, PEX13, PEX14, PTH1R, PTPN11, PEX19, PEX2, PEX5,
RAF1, RASA2, RIT1, RRAS, SOS1, SOS2, STIM1, TEK, TERC, TERT, VWF, LZTR1, PEX3, PEX11B, PEX16, CYP7B1, RBM8A, MRAS, DOLK, KAT6B, TINF2, RTEL1, WRAP53, NOP10, NHP2,
PEX26, ACD, USB1, CTC1, HSD3B7, ORAI1, ALG2, RFT1, A2ML1
